GO term: sister chromatid segregation
Species: Arabidopsis thaliana
Database: Gene Ontology annotations
Description: The cell cycle process in which sister chromatids are organized and then physically separated and apportioned to two or more sets.
Identifier: GO:0000819
Parent terms: is a chromosome organization; is a nuclear chromosome segregation
Child terms with annotated genes: mitotic sister chromatid segregation (49); meiotic sister chromatid segregation (4)
Aspect: biological process
Evidence codes: IBA biological aspect of ancestor

Genes annotated directly (1):
- TOPII (topoisomerase II): involved in, IBA

Further genes annotated to more specific terms (52):
AT1G61030, AT3G01015, ATSMC2, TUBG1, AT3G56900, MAD1, AT3G60660, AT1G61000, AT3G10440, HTR12, AT5G37478, CTF7, AT1G11060, TPX2, AT2G28620, CENP-C, EMB2795, HEB1, AT5G04320, MGH3, MIS12, AT1G09200, SMC2, AT4G15890, AT5G07170,
AT3G27360, AT5G15510, AT1G18550, AT2G37420, GIP1, GCP2, AT2G36200, AT1G03290, AT3G45850, HEB2, AT5G10980, GIP2, AT3G44960, SMC3, AT5G12910, AT4G40030, EMB2656, AT5G65360, ATZW10, AT5G44270, AT3G57060, AT5G10390, AT4G40040, AT1G13370, AT1G75600,
HTR11, AT5G10400
